# protein targeting to ER

Organism: Gallus gallus
Source: Gene Ontology annotations
Aspect: biological process
Evidence codes: IBA biological aspect of ancestor; IEA electronic annotation

The process of directing proteins towards the endoplasmic reticulum (ER) using signals contained within the protein. One common mechanism uses a 16- to 30-residue signal sequence, typically located at the N-terminus of the protein and containing positively charged amino acids followed by a continuous stretch of hydrophobic residues, which directs the ribosome to the ER membrane and initiates transport of the growing polypeptide across the ER membrane.

Genes annotated directly (1):
- LOC100858626 (AN1-type zinc finger protein 2B-like): involved in, IBA; IEA

Genes annotated directly: involved in, IEA (5):
- SRP54 (signal recognition particle 54)
- MAN1A1 (mannosidase alpha class 1A member 1)
- HERPUD1 (homocysteine inducible ER protein with ubiquitin like domain 1)
- SEC61G (Sec61 translocon gamma subunit)
- VPS54 (VPS54 subunit of GARP complex)

Genes annotated directly: involved in, IBA (4):
A0A8V1A741, ZFAND2A, SRPRB, SPCS3

Further genes annotated to more specific terms (17):
SRP9, HSPA5, SRPRA, SRP19, SEC63, SEC62, SEC61A1, SEC61A2, SRP68, GET4, TRAM1L1, SRP14, ATG10, SSR3, RN7SL1, SGTB, SRP72

Identifier: GO:0045047
Synonyms: protein targeting to endoplasmic reticulum; protein-endoplasmic reticulum targeting; protein-ER targeting
Parent terms: is a protein targeting; is a establishment of protein localization to endoplasmic reticulum
Child terms with annotated genes: SRP-dependent cotranslational protein targeting to membrane (14); post-translational protein targeting to endoplasmic reticulum membrane (7)
